# Melanoma recurrent

Organism: Homo sapiens
Source: DisGeNET, all sources
Class: Neoplastic Process

Score below 0.1, mostly text-mined (12):
- BRAF (B-Raf proto-oncogene, serine/threonine kinase)
- IFNG (interferon gamma)
- IL4I1 (interleukin 4 induced 1)
- EGFR (epidermal growth factor receptor)
- MLANA (melan-A)
- MME (membrane metalloendopeptidase)
- NGFR (nerve growth factor receptor)
- VEGFA (vascular endothelial growth factor A)
- NES (nestin)
- ABCB5 (ATP binding cassette subfamily B member 5)
- RTL1 (retrotransposon Gag like 1)
- MICA (MHC class I polypeptide-related sequence A)

UMLS: C0278884
